Organism: Homo sapiens
Source: Probes & Drugs

Targets (8):
- DNAB: biochemical pActivity 4.42
- HIF1A (hypoxia inducible factor 1 subunit alpha): biochemical pActivity 5.3
- KMT2A (lysine methyltransferase 2A): biochemical pActivity 4.45
- MAPT (microtubule associated protein tau): biochemical pActivity 4.9
- MEN1 (menin 1): biochemical pActivity 4.45
- RAD51 (RAD51 recombinase): biochemical pActivity 4.88
- RORC (RAR related orphan receptor C): biochemical pActivity 4.58
- TGR: biochemical pActivity 6.35

Compound: PD011869
